Disease: Malignant Paraganglionic Neoplasm
Species: Homo sapiens
Database: DisGeNET, all sources
UMLS: C1533592
Class: Neoplastic Process

Score below 0.1, mostly text-mined (8):
SDHB, SDHD, SARDH, SDHA, SORD, SST, SDS, EGLN1
